Organism: Mus musculus
Source: Gene Ontology annotations
Aspect: biological process
Evidence codes: IEA electronic annotation; IMP mutant phenotype; ISO sequence orthology; ISS sequence or structural similarity

Genes annotated directly (4):
- Zfp157 (zinc finger protein 157): acts upstream of or within, IMP (regulates cell fate commitment) PMID:22588720
- Gdf3 (growth differentiation factor 3): involved in, ISS; IEA; ISO
- Pax7 (paired box 7): acts upstream of or within, IMP PMID:23070814
- Bmp4 (bone morphogenetic protein 4): involved in, ISS; IEA; ISO

Further genes annotated to more specific terms (44):
- Spdef (SAM pointed domain containing ets transcription factor)
- Il23a (interleukin 23, alpha subunit p19)
- Brd4 (bromodomain containing 4)
- Hes1 (hes family bHLH transcription factor 1)
- Mta1 (metastasis associated 1)
- Glis1 (GLIS family zinc finger 1)
- Wnt3a (WNT family member 3A)
- Fzd7 (frizzled class receptor 7)
- Brd2 (bromodomain containing 2)
- Sostdc1 (sclerostin domain containing 1)
- Hdac2 (histone deacetylase 2)
- Pax6 (paired box 6)
- Fgfr1 (fibroblast growth factor receptor 1)
- Rbbp7 (retinoblastoma binding protein 7, chromatin remodeling factor)
- Bmpr1a (bone morphogenetic protein receptor, type 1A)
- Sox17 (SRY (sex determining region Y)-box 17)
- Gfi1 (growth factor independent 1 transcription repressor)
- Nkx6-2 (NK6 homeobox 2)
- Dkk1 (dickkopf WNT signaling pathway inhibitor 1)
- Mesp1 (mesoderm posterior 1)
- Sfrp2 (secreted frizzled-related protein 2)
- Gatad2b (GATA zinc finger domain containing 2B)
- Lgals1 (lectin, galactose binding, soluble 1)
- Jak3 (Janus kinase 3)
- Rbbp4 (retinoblastoma binding protein 4, chromatin remodeling factor)
- Stat5a (signal transducer and activator of transcription 5A)
- Mbd3 (methyl-CpG binding domain protein 3)
- Casz1 (castor zinc finger 1)
- Tnfsf18 (tumor necrosis factor (ligand) superfamily, member 18)
- Cd69 (CD69 antigen)
- Esrp1 (epithelial splicing regulatory protein 1)
- Lmo4 (LIM domain only 4)
- Hdac1 (histone deacetylase 1)
- Loxl3 (lysyl oxidase-like 3)
- Chd4 (chromodomain helicase DNA binding protein 4)
- Fgf2 (fibroblast growth factor 2)
- Chd3 (chromodomain helicase DNA binding protein 3)
- Mta3 (metastasis associated 3)
- Tbx21 (T-box 21)
- Gatad2a (GATA zinc finger domain containing 2A)
- Opa1 (OPA1, mitochondrial dynamin like GTPase)
- Ep300 (E1A binding protein p300)
- Nanog (Nanog homeobox)
- Mta2 (metastasis-associated gene family, member 2)

GO term: regulation of cell fate commitment
Any process that modulates the frequency, rate or extent of cell fate commitment. Cell fate commitment is the commitment of cells to specific cell fates and their capacity to differentiate into particular kinds of cells. Positional information is established through protein signals that emanate from a localized source within a cell (the initial one-cell zygote) or within a developmental field.
Identifier: GO:0010453
Parent terms: is a regulation of developmental process; is a regulation of cellular process
Regulates: regulates cell fate commitment
Child terms with annotated genes: negative regulation of cell fate commitment (19); positive regulation of cell fate commitment (11); regulation of cell fate specification (26); regulation of retinal cone cell fate commitment (1); regulation of T-helper 17 cell lineage commitment (12)
